GO term: p53 binding
Organism: Bos taurus
Source: Gene Ontology annotations
Aspect: molecular function
Evidence codes: IBA biological aspect of ancestor; IEA electronic annotation; ISS sequence or structural similarity
Binding to one of the p53 family of proteins.
Identifier: GO:0002039
Parent terms: is a protein binding

Genes annotated directly (4):
- DAZAP2 (DAZ associated protein 2): enables, ISS; IEA
- RNF20 (ring finger protein 20): enables, ISS
- TAF3 (TATA-box binding protein associated factor 3): enables, IBA; IEA
- USP10 (ubiquitin specific peptidase 10): enables, ISS

Genes annotated directly: enables, IEA (44):
- NOP53 (NOP53 ribosome biogenesis factor)
- TEP1 (telomerase associated protein 1)
- SIRT1 (sirtuin 1)
- CREBBP (CREB binding protein)
- EP300 (E1A binding protein p300)
- TP53RK (TP53 regulating kinase)
- TAF9 (TATA-box binding protein associated factor 9)
- KDM8 (lysine demethylase 8)
- KDM1A (lysine demethylase 1A)
- DAXX (death domain associated protein)
- HTT (huntingtin)
- BLM (BLM RecQ like helicase)
- CDK5 (cyclin dependent kinase 5)
- TP53BP2 (tumor protein p53 binding protein 2)
- NUAK1 (NUAK family kinase 1)
- RFWD3 (ring finger and WD repeat domain 3)
- STK11 (serine/threonine kinase 11)
- PPP1R13B (protein phosphatase 1 regulatory subunit 13B)
- BRCA1 (BRCA1 DNA repair associated)
- CHD8 (chromodomain helicase DNA binding protein 8)
- BRD7 (bromodomain containing 7)
- TRIM24 (tripartite motif containing 24)
- HDAC1 (histone deacetylase 1)
- SMARCA4 (SWI/SNF related, matrix associated, actin dependent regulator of chromatin, subfamily a, member 4)
- SMARCB1 (SWI/SNF related, matrix associated, actin dependent regulator of chromatin, subfamily b, member 1)
- RNF34 (ring finger protein 34)
- PSME3 (proteasome activator subunit 3)
- HIF1A (hypoxia inducible factor 1 subunit alpha)
- MUL1 (mitochondrial E3 ubiquitin protein ligase 1)
- GSK3B (glycogen synthase kinase 3 beta)
- RNF125 (ring finger protein 125)
- MAPKAPK5 (MAPK activated protein kinase 5)
- ANKRD1 (ankyrin repeat domain 1)
- ZNF385A (zinc finger protein 385A)
- CDKN2AIP (CDKN2A interacting protein)
- TP63 (tumor protein p63)
- EHMT2 (euchromatic histone lysine methyltransferase 2)
- GATA1 (GATA binding protein 1)
- MDM2 (MDM2 proto-oncogene)
- EHMT1 (euchromatic histone lysine methyltransferase 1)
- TP53BP1 (tumor protein p53 binding protein 1)
- POU4F2 (POU class 4 homeobox 2)
- PRMT5 (protein arginine methyltransferase 5)
- AXIN1 (axin 1)
